Gene list: Narcolepsy 1220
Species: Homo sapiens
Database: Enrichr library UK Biobank GWAS v1
Set type: genes mapped to variants associated with a trait
Resource: https://www.ukbiobank.ac.uk/tag/gwas/

Genes (27):
- AGAP1 (ArfGAP with GTPase domain, ankyrin repeat and PH domain 1)
- BARHL2 (BarH like homeobox 2)
- CADM2 (cell adhesion molecule 2)
- CRHR1 (corticotropin releasing hormone receptor 1)
- CWC27 (CWC27 spliceosome associated cyclophilin)
- ECE2 (endothelin converting enzyme 2)
- EXOC4 (exocyst complex component 4)
- GOLGA6L10 (golgin A6 family like 10)
- HCRTR2 (hypocretin receptor 2)
- HTR7 (5-hydroxytryptamine receptor 7)
- ITGA11 (integrin subunit alpha 11)
- KANSL1 (KAT8 regulatory NSL complex subunit 1)
- KSR2 (kinase suppressor of ras 2)
- LMOD1 (leiomodin 1)
- NR2F1 (nuclear receptor subfamily 2 group F member 1)
- PATJ (PATJ crumbs cell polarity complex component)
- POM121L2 (POM121 transmembrane nucleoporin like 2)
- PRKD1 (protein kinase D1)
- SEL1L (SEL1L adaptor subunit of SYVN1 ubiquitin ligase)
- SIL1 (SIL1 nucleotide exchange factor)
- SRRM4 (serine/arginine repetitive matrix 4)
- SUSD4 (sushi domain containing 4)
- TLE4 (TLE family member 4, transcriptional corepressor)
- TMEM182 (transmembrane protein 182)
- TMEM247 (transmembrane protein 247)
- WNT3 (Wnt family member 3)
- YARS1 (tyrosyl-tRNA synthetase 1)
